negative regulation of intracellular signal transduction
Homo sapiens, Harmonizome dataset GO Biological Process Annotations

Any process that stops, prevents or reduces the frequency, rate or extent of intracellular signal transduction. (Gene Ontology, GO_1902532)

Link: http://amigo.geneontology.org/amigo/term/GO:1902532
Set type: biological process
Association: gene-biological process associations from curated gene annotations
Measurement: association by literature curation

Genes (372):
PTPN2 LAX1 SOD2 DRD3 SRC BCL6 ZNF385A MBIP FOXO1 NEUROD1 ITGA3 SCAI IKBKG CDC34 RAPGEF1 P2RX7 C1QL4 SPRY1 RASAL3 CAVIN3 GPS2 APC NFE2L2 RASA4 IGF1R
TNK1 PTEN STAT1 TAOK3 DYRK1A NDUFA13 SH3BP4 PER1 TRIM59 WWC1 FLCN WWC2 MDM2 ESR1 PSMD10 GSTP1 BCL2L1 SMPD1 SLIT2 RGS14 SPRED1 ABL1 HGS OPA1 SORL1
NUP62 AIDA SNAI1 BCL2A1 RORA NDUFS3 BCL2L12 DUSP21 KDM1A CD74 FAF1 RNF34 PIN1 DAB1 RANBP9 DUSP5 OTUD7B EPHA2 TIPE1 TP73 KCTD13 PTPRJ SPRY2 SPRED2 WNK2
SYVN1 DDIT4 PRKAA2 DUSP1 KANK1 ADRA1A VDAC2 PPP2CA HERPUD1 HDAC3 PPEF2 SOCS4 GBA1 GCG SOCS6 PINK1 RASAL1 MUL1 CREB3L1 PKHD1 UBE2B PAQR3 DUSP19 SOCS3 SYNGAP1
RGS2 DUSP3 THBS1 PYCARD BMP4 DACT1 DEPTOR SNAI2 NME5 ZMYND11 F2RL1 ABL2 CYLD RASA2 DUSP8 TNIP1 CAV3 SENP2 STMN3 PGAP2 SOCS7 TRIM32 PHLDA3 DUSP22 AJUBA
LITAF RPS6KA6 RASSF2 NHERF2 TLR4 PDE3B MARVELD3 NOC2L TBC1D7 ARHGAP24 APOE NLRP6 INPP5K DRD2 IVNS1ABP TSPAN6 FKTN PPM1B DDIT3 DUSP7 HIF1A PTPRR BCL2 LMBRD1 SIRT1
MAGI2 GSK3A PLAUR TPT1 ST20 GRINA STK38 HSPB1 FBP1 DGKZ TMEM127 CD44 ITCH DLG1 ING2 DUSP16 NLRP12 PLEK DUSP18 ELL3 AKT1S1 TAF9 WFS1 G2E3 RGS4
LMO3 SPRY4 ATP2B4 LEPROT IGBP1 NLRP3 RASAL2 SELENOS MAPK7 MEN1 NFKBIA GPD1L CXCL12 NUAK2 PTPN6 BCL2L2 HIPK3 CARD8 MYOC SOCS1 NDRG2 VNN1 VRK3 HYOU1 SFRP5
NLRX1 CMYA5 NCOR1 CIB1 IL33R XDH CRHR2 CLU PIK3IP1 EPO TRIM67 C1QBP AMBP USP47 WTIP ADIPOQ SFRP1 CASP8 CREB3 NUAK1 TMBIM6 RGS3 CDKN2D TAF9B ARHGAP35
GSK3B UCHL1 BMP7 CUL3 CARD19 RFFL CCDC22 TMEM161A BCL2L10 SERPINB3 RHOH PPP2CB G3BP2 RABGEF1 ZNF675 PRKAA1 CD300A SPRED3 TRIAP1 NOL3 MYADM XBP1 TWIST1 DAG1 SPINK1
MISO1 SERPINE2 LIF LYN TSC1 MYC RASA3 MGRN1 CBLC PLEKHA1 PRKN STAMBP NF1 NFKBID SOCS2 TSC2 DAB2IP LEMD2 RASA1 TNFAIP1 AKT1 CCAR2 TNIP3 PRKCD DUSP26
CNKSR3 IRAK3 SLA2 ACKR3 MAPK8IP1 PPM1A URI1 RIPK1 CAV1 IL1B PRKCA YBX3 DUSP6 CSK PARL BMAL1 BAG5 FOXM1 TRIM40 HDAC2 OPTN MAPKAPK5 KLF4 OLFM4 NONO
MFN2 CHP1 UBR2 DUSP10 CRTC3 DUSP4 IL10 RRM2B PTPN1 PDCD4 FBXW11 SFRP2 C1QTNF3 ANKRD26 PAFAH1B1 ITPR1 HMGCR INS MCL1 MIF LIMD1 HTRA2 NF2 WWC3 CISH
PRNP MAPKAP1 DNAJA1 TLE1 IGF1 GPX1 MMP9 SOCS5 DUSP14 ITGB1BP1 FIGNL1 DUSP2 BANK1 DLC1 BDKRB2 ASH1L ARHGEF2 NLRC3 MMP3 DUSP9 PDCD6 GPS1 PPIF FNIP1 ARAP3
PPP2R1A ITGB1 UACA MUC1 UBR1 TNFAIP3 PARK7 PBK DDX3X RRN3 LRRK2 TRAP1 RNF149 RACK1 HYAL2 NHERF1 MECOM PDX1 TIMP2 DHX58 TBC1D10C MSTN
